Organism: Homo sapiens
Source: ChEA3 tissue library, cervix
Content: genes co-expressed with the factor in samples of this tissue

Co-expressed genes (300):
RTN4R, ATP6V0C, RP11-80H5.5, FAM174C, ZNF296, EFNA2, CTU1, SOX18, BARX1, MRPS34, CBX8, CCNO, MRPL4, RPRM, GADD45GIP1, NICOL1, RTN4RL2, HEY2, SDF2L1, ZNF628, MIF, AC006011.4, NHLH1, DDX54, AC112497.1,
FOXO6, SNCG, CPLX1, MNX1, MLF2, EMC6, CBFA2T3, SLC25A22, PEMT, DLX3, GET3, ZNF777, TEAD4, NR2F6, RNF126, C6orf136, DRD4, MMP15, OTX1, CCDC124, MPV17L2, ISL2, EXOSC4, IRX3, CBX4,
GRINA, PEX14, ARHGDIA, ATN1, MRPL34, SLC25A6, ALKBH7, GJD3, SIX2, KLF18, LRRC26, RPS15, NKX2-1, IDH3G, POLRMTP1, RTL8A, RTN4RL1, CTXN1, WBP2, MRPL23, AC129492.1, RAB5C, CLPTM1, LAGE3, LTBR,
GFY, GALR2, MRPL41, LRFN1, CXXC1, RHOV, RPL36, NR1H2, C19orf53, POLR2L, TSR3, ADAMTSL5, PLPPR2, RP11-342M3.2, PPAN, AMH, PVRIG2P, CDC34, ADM5, ORAI1, PRRX2, MRPL12, POMGNT2, PDXP, TMEM160,
CYB5R3, AKT1S1, ABCD1, MCAT, DOHH, RP5-862P8.3, ETV2, NKX2-8, ZNF579, FSCN1, BORCS6, SPATC1L, PRR7, B4GALT2, MON1A, LYPD3, GSK3A, NDUFB10, CDR2L, CLPP, CCDC137, CCDC107, ALG3, HOXC13, UBQLN4P1,
UBE2M, TESK1, ZNRF2P1, MAP2K7, P2RY11, SAP25, SOX12, PFDN6, METTL26, ZIC2, RP1-179P9.3, AL034550.1, TESC, PELP1, RTL8C, RNASEK, SAC3D1, MRPS12, PHF23, ERF, RNF220, ZC3H18, SCYL1, USP2, U2AF2,
NOC4L, SLC39A3, RP11-540D14.8, RP1-169K13.3, CACTIN, LMAN2, B4GALT3, NME4, ADAT3, CTAG2, HCN2, DUSP9, RHBDD2, ZNF653, CH507-9B2.2, PIK3R2, MAP1S, PLK1, TUFM, AC003006.7, RANBP3, GPER1, ZGLP1, MRPL54, SELENOO,
TMUB1, ATP5MF-PTCD1, SLC25A39, PES1, CDKN2A, FBXL16, COPE, CCER2, ENTREP3, NRGN, LY6E, RBM42, ATP5F1D, CCNP, POLDIP3, DDA1, USF2, DHRSX, HPD, FRAT2, PWWP2B, ATG4D, SDF4, CHCHD10, FOXA1,
COX5B, KRTAP5-1, ENDOG, SDHAF1, CCDC102A, MYL11, LLNLR-304A6.2, PFN1, UBE2O, FAM78A, FBXL15, RAB11B, AMHR2, GDPD3, PIERCE1, CHERP, SETD1A, CFL1P5, IRF2BP1, CHCHD6, SRM, TLE5, CPTP, TFPT, CSAG4,
HRCT1, CBX2, ASPHD1, TRIP6, INPP5J, CALY, CKB, FZD2, STRA13, CRTC2, TRIR, HSPBP1, IMPDH1, PTBP1, HMG20B, ITPKA, S1PR5, FOXL2, TUSC2, FGFRL1, CLTB, DDX23, CAMK2N2, FAM131C, MRPL38,
INO80E, CCDC116, GRIN2D, RRP9, FKBP8, CITED4, PNKD, C1QTNF12, GPX4, TTC9B, MAGEB6, DDX41, C1QL1, IQSEC2, CTD-2134P3.2, ASS1P12, RP11-697E2.7, NDUFAF3, DUSP8, RP13-128O4.3, GOLGA8UP, PDF, SCAND1, MT-ND1, MRPS26,
PHLDA2, FLYWCH2, REPIN1, PUF60, SGCA, XAB2, VKORC1, ABCC11, KLHL38, MAMLD1, TRIM6-TRIM34, PTMS, FAM171A2, HECTD3, CLDND2, STRN4, BSG, FBRSL1, REXO1, DNMT3L, CACNG3, RP11-313M3.1, NKD2, DNAJA3, AUP1

Transcription factor: TLX3 (T cell leukemia homeobox 3)
